17-alpha-hydroxylase deficiency
Homo sapiens, Enrichr library Rare Diseases AutoRIF ARCHS4 Predictions

Set type: genes associated with a disease
Resource: https://amp.pharm.mssm.edu/geneshot/

Genes (200):
GNS, BAAT, SLC2A2, HSD3B1, APOE, SHMT1, HSD3B2, MTND4P20, PSG8, C4A, ZNF275, POR, SERPINA5, ACSM2B, SOAT1, PGF, DIO1, PEG3, A1CF, GATA6, NAT2, INHBC, GASK1B, HSD17B4, CERS2,
MC2R, UGT1A3, RGN, ABCG8, CSH2, SULT2A1, CYP2C9, APOC1, CYP2C18, SCARB1, MAP3K5, PSG6, MYO7A, ACOX2, ORM2, PROS1, ISM2, PSG3, H6PD, UGT2B4, ALAD, UGT2B7, EPHX1, SVEP1, GH2,
PEBP1, AOX1, FOSL2, ANGPTL3, F13B, CSH1, GNRHR, HPD, PAPSS2, SLC26A7, TMPRSS6, VNN1, UGT2B15, HSD17B6, INHA, DPYS, F9, PON1, STAR, PLG, AKR1C2, NR1I2, RBP5, HAO1, PSG7,
OTC, DDB1, SLCO1B1, SLC22A7, SAA4, ACSM2A, PAGE4, ITIH1, KNG1, NR5A1, TM7SF2, ERVV-2, C1orf115, CGB8, GSTA1, TSHR, TRPV6, ABHD2, FDX1, CYP21A2, FDXR, APOC4-APOC2, ITGA9, GRAMD1B, TBX3,
SORD, SLC23A2, TNXA, SLC40A1, GATM, SERPINA4, HPGD, DHCR24, ACOT12, HPX, AVPR1A, BHMT, MLEC, CCN3, LDLR, PAH, KCNK3, ADAM12, SLC28A1, EHHADH, C7, SERPINC1, SLC10A1, PSG11, CES1,
DMGDH, LYVE1, PAPPA, HABP2, EPHX2, C2CD2, CYP11A1, ITIH4, VTN, NR1H4, MAT1A, PTGR1, GPR78, SQSTM1, C4B, SLC39A14, ALAS1, CYP8B1, PLA2G12B, CYP2A7, CGB3, FOXE1, CSHL1, MRAP, SLC16A9,
PLGLB2, PDGFD, AADAC, HRG, TGFBR3, RP4-608O15.3, ADH1B, RARRES2, GLYATL1, ADI1, SCAP, GBP7, CYP2A6, UGT1A9, ALB, UGT1A4, ADH6, HP, PAPPA2, COBLL1, RBM47, SLC27A2, CPB2, NRK, AKR1C4,
CYP4F2, TSKU, PSG4, APOC3, KCNQ1, CYP17A1, HPR, PSG1, RBP4, FOXO4, ALDH3A2, ACSM5, SMIM10L2A, SLC22A1, ENTPD5, PSG9, CIMIP2B, BHMT2, TDO2, CYP11B1, FREM2, TMT1A, ARG1, SEC16B, GLDC
